positive regulation of telomeric loop disassembly
Macaca mulatta, Gene Ontology annotations

Any process that activates or increases the frequency, rate or extent of telomeric loop disassembly.

Identifier: GO:1904535
Synonyms: positive regulation of T loop disassembly; up regulation of T loop disassembly; up regulation of telomeric loop disassembly; up-regulation of T loop disassembly; up-regulation of telomeric loop disassembly; upregulation of T loop disassembly
Parent terms: is a positive regulation of telomere maintenance; is a regulation of telomeric loop disassembly
Regulates: positively regulates telomeric loop disassembly
Child terms with annotated genes: positive regulation of telomeric D-loop disassembly (1)
Aspect: biological process
Evidence codes: IEA electronic annotation

Genes annotated directly (1):
- RTEL1 (regulator of telomere elongation helicase 1): involved in, IEA

Further genes annotated to more specific terms (1):
- POT1 (protection of telomeres 1)
